# nasal ciliary artery

Organism: Danio rerio
Source: ZFIN single-gene phenotypes, by affected structure or process
Aspect: zebrafish anatomy

Artery that branches off the cranial division of the internal carotid artery.  It bifurcates near the eye.

Genes whose perturbation gives this phenotype (2):
- kmt2d (lysine methyltransferase 2D): (increased diameter) kmt2d<zy59/zy59>; la116Tg ZDB-PUB-190904-3
- rnf213a (ring finger protein 213a): (angiogenic sprout separated from dorsal ciliary vein) rnf213a<zf1060/zf1060>; zf531Tg ZDB-PUB-160430-9

Identifier: ZFA:0005053
Synonyms: NCA
Parent terms: is a artery
